Organism: Mus musculus
Source: SMPDB, Enrichment Map gene sets
Note: members projected from human orthologs

Genes (15):
- Pdia2 (protein disulfide isomerase associated 2)
- Ugt1a1 (UDP glucuronosyltransferase 1 family, polypeptide A1)
- Ugt2b1 (UDP glucuronosyltransferase 2 family, polypeptide B1)
- Hyou1 (hypoxia up-regulated 1)
- Pdia4 (protein disulfide isomerase associated 4)
- Ugt2b36 (UDP glucuronosyltransferase 2 family, polypeptide B36)
- Pdia6 (protein disulfide isomerase associated 6)
- Oprm1 (opioid receptor, mu 1)
- Ugt1a9 (UDP glucuronosyltransferase 1 family, polypeptide A9)
- Erp29 (endoplasmic reticulum protein 29)
- Sdf2l1 (stromal cell-derived factor 2-like 1)
- Dnajb11 (DnaJ heat shock protein family (Hsp40) member B11)
- Hspa5 (heat shock protein family A (Hsp70) member 5)
- Ppib (peptidylprolyl isomerase B)
- Ugt1a2 (UDP glucuronosyltransferase 1 family, polypeptide A2)

Pathway: Morphine Metabolism Pathway
Identifier: SMP0000622
